Pathway: Methionine salvage pathway
Species: Rattus norvegicus
Database: Reactome, Enrichment Map gene sets
Identifier: R-RNO-1237112.1
Note: members projected from human orthologs

Genes (4):
- Adi1 (acireductone dioxygenase 1)
- Enoph1 (enolase-phosphatase 1)
- Mri1 (methylthioribose-1-phosphate isomerase 1)
- Mtap (methylthioadenosine phosphorylase)
